Organism: Mus musculus
Source: Enrichr library CellMarker 2024
Set type: marker genes of a cell type
Resource: http://bio-bigdata.hrbmu.edu.cn/CellMarker/

Genes (10):
- Eng (endoglin)
- Hey1 (hairy/enhancer-of-split related with YRPW motif 1)
- Itgav (integrin alpha V)
- Itgb1 (integrin beta 1 (fibronectin receptor beta))
- Nes (nestin)
- Nt5e (5' nucleotidase, ecto)
- Pdgfrb (platelet derived growth factor receptor, beta polypeptide)
- Spp1 (secreted phosphoprotein 1)
- Thy1 (thymus cell antigen 1, theta)
- Vim (vimentin)

Set: Mesenchymal Stromal Cell Bone Mouse
